positive regulation of mitotic sister chromatid separation
Caenorhabditis elegans, Gene Ontology annotations

Any process that activates or increases the frequency, rate or extent of mitotic sister chromatid separation.

Identifier: GO:1901970
Synonyms: activation of mitotic sister chromatid resolution; activation of sister chromatid separation during mitosis; positive regulation of mitotic sister chromatid resolution; positive regulation of sister chromatid separation during mitosis; up regulation of mitotic sister chromatid resolution; up regulation of mitotic sister chromatid separation
Parent terms: is a regulation of mitotic sister chromatid separation; is a positive regulation of chromosome separation
Regulates: positively regulates mitotic sister chromatid separation
Child terms with annotated genes: positive regulation of mitotic metaphase/anaphase transition (7); positive regulation of mitotic sister chromatid arm separation (1)
Aspect: biological process
Evidence codes: IGI genetic interaction; IMP mutant phenotype; NAS non-traceable author statement

Genes annotated directly (7):
- csc-1 (Chromosome segregation and cytokinesis defective protein 1): involved in, NAS PMID:12707312
- spdl-1 (Spindly-like protein spdl-1): involved in, IGI with ndc-80 PMID:18765790; IMP PMID:18765790
- ndc-80 (Kinetochore protein ndc-80): involved in, IGI with spdl-1 PMID:18765790; IGI with rod-1 PMID:18765790
- air-2 (Aurora/IPL1-related protein kinase 2): involved in, NAS PMID:12707312
- bir-1 (Chromosomal passenger complex protein bir-1): involved in, NAS PMID:12707312
- knl-3 (Kinetochore NuLl): involved in, IMP PMID:18765790
- rod-1 (Kinetochore-associated protein rod-1): involved in, IGI with ndc-80 PMID:18765790

Complexes and other annotated entities (1):
- Chromosomal passenger complex: involved in, NAS PMID:12707312

Further genes annotated to more specific terms (7):
cyb-3 emb-27 apc-11 knl-1 such-1 gfi-3 mat-3
